Phenotype: chemical compound accumulation: increased (inositol)
Species: Saccharomyces cerevisiae S288C
Database: Saccharomyces Genome Database phenotype annotations
Parent terms: is a chemical compound accumulation: increased

Genes whose perturbation gives this phenotype (1):
- OPI1 (transcriptional regulator OPI1): null, classical genetics, SC-inositol | mid-log, significant increased in inositol levels determined using LC-MS analysis; similar but less pronounce PMID:42567923
